# chemical compound accumulation: decreased (sphingoid)

Organism: Saccharomyces cerevisiae S288C
Source: Saccharomyces Genome Database phenotype annotations

Genes whose perturbation gives this phenotype (3):
- LCB1 (serine C-palmitoyltransferase LCB1): repressible, classical genetics, decreases C16-, C18- and C20-dihydrosphingosine and C18- and C20-phytosphingosine; 84% PMID:22319457
- SWE1 (tyrosine protein kinase SWE1): null, classical genetics, significant reduction in levels of long-chain bases PMID:26634277
- YPK1 (serine/threonine protein kinase YPK1): null, classical genetics, significant reduction in levels of long-chain bases PMID:26634277

Parent terms: is a chemical compound accumulation: decreased
